indole-3-acetonitrile nitrilase activity
Arabidopsis thaliana, Gene Ontology annotations

Catalysis of the reaction: (indol-3-yl)acetonitrile + 2 H2O = (indol-3-yl)acetate + NH4+.

Identifier: GO:0080061
Parent terms: is a nitrilase activity
Aspect: molecular function
Evidence codes: IDA direct assay; IEA electronic annotation

Genes annotated directly (4):
- NIT1 (nitrilase 1): enables, IDA PMID:8022831; IEA
- NIT2 (nitrilase 2): enables, IDA PMID:8022831; IEA
- NIT3 (nitrilase 3): enables, IDA PMID:8022831; IEA
- NIT4 (nitrilase 4): enables, IDA PMID:8022831

Shown not to apply (1):
- NIT4 : enables, IDA PMID:11060302
